Organism: Xenopus tropicalis
Source: Gene Ontology annotations
Aspect: cellular component
Further genes annotated only to more specific terms: 2255
Evidence codes: IBA biological aspect of ancestor; ISS sequence or structural similarity

Genes annotated directly (4):
- vopp1 (VOPP1, WBP1/VOPP1 family member): located in, ISS | is active in, IBA
- wls (wntless Wnt ligand secretion mediator): is active in, IBA
- trabd2b (Trab domain containing 2B): located in, ISS | is active in, IBA
- mreg (melanoregulin): located in, ISS

GO term: organelle membrane
A membrane that is one of the two lipid bilayers of an organelle envelope or the outermost membrane of single membrane bound organelle.
Identifier: GO:0031090
Parent terms: is a membrane; part of membrane-bounded organelle
Child terms with annotated genes: endoplasmic reticulum membrane (742); vesicle membrane (555); organelle inner membrane (339); extrinsic component of organelle membrane (10); nuclear membrane (80); mitochondrial membrane (487); Golgi cisterna membrane (65); trans-Golgi network membrane (23); bounding membrane of organelle (1185); perinuclear endoplasmic reticulum membrane (2)
